Organism: Homo sapiens
Source: ChEA3 tissue library, retina
Content: genes co-expressed with the factor in samples of this tissue

Co-expressed genes (300):
PLEKHA2, TBC1D2B, C8orf88, ALDH1A3, CERS2, MAN2A1, PI4K2A, GALNT1, SHB, CD164, SCAMP2, ATP6V0E1, FZD6, CRTAP, FUCA2, BACE2, NHERF1, NEK6, NTN4, INPPL1, TNS3, XKR8, PLXNB3, CYP2U1, HACD1,
EZR, ABHD4, PDLIM5, SNX33, PTPN1, ORAI3, SLC12A4, TCTN3, ARHGAP1, DHRS3, DCTD, TLCD3A, TRPC4, TMEM214, CYB5R3, CD276, TMEM185B, MITF, TMEM179B, GJA1, SDCBP, DVL3, SLC71A2, LAMP2, RAB32,
MAN2B1, ABCC1, NINJ1, GBA1, MCU, HIBADH, GLIS2, TM2D2, PLXNB2, TMEM35B, LAMB2, SLC35C1, SGMS2, CTNNAL1, GLRB, EPHX4, CTSD, RNF224, SEMA3C, GBGT1, PIK3R2, TMEM64, HEXA, DAP, COL8A1,
SNAP23, SLC35E4, SSH3, FAM234A, CTDSP1, CHPT1, ADAM15, SPATA20, RTKN, BTN2A2, AKT1S1, NFIX, INF2, STT3B, KLHL21, SLC66A1LP, CSTB, WBP1L, ELOVL1, AK3, AP2M1, TM9SF1, NPC2, CHST14, DHRSX,
TMEM115, INTS5, GNG11, HPS1, PTTG1IP, PDGFC, TMEM150A, LRRC1, SDC2, AGA, GLMP, ZBTB47, RNPEPL1, CD63, GTF2F2, GNS, PSKH1, B3GALT6, STX4, SLC16A3, SPATA12, PLEKHG3, CTF1, LAPTM4A, DHX58,
VGLL4, ZDHHC1, ATG2A, IL17RC, UNC93B1, HOMER3, PRDM16, CDC42EP1, DNASE1L1, ZNF503, C14orf119, BCAR1, MYRF, TMCO4, GSTT2B, CMTM8, VASN, PIGT, C1GALT1C1, WWTR1, BET1L, NAGLU, SPNS3, ARAP1, PGAP6,
DAG1, PDGFRB, LRP10, UBAC2, GALNT10, MET, PPIB, WNT9A, B3GNT9, PGM5, B4GALT1, SURF4, DAD1, C1RL, CA9, TMT1B, SDF4, ANXA5, NADK, PARP3, ATP13A1, ALDH9A1, COPZ2, SYNGR2, TMEM109,
VAMP3, BCKDK, LAYN, OSTC, H6PD, RELA, APH1A, GIT1, HS1BP3, ITGA7, SPNS2, ABCD1, NECTIN2, PEX6, SLC38A12, TMCC3, GTF3A, CYB561D2, ATP5PBP5, RNF135, TNFRSF14, TMEM184B, DDOST, PTPA, ERF,
TPI1P2, TP53I3, TGFB1, RETSAT, TSPO, BMF, SSNA1, PAK4, SLC4A2, ALDH3B1, ST3GAL4, KIF1C, FBXL9P, PRKCSH, SYTL3, PRMT6, KCTD11, ABL1, SLC9A3, TMEM129, AGTRAP, TMED5, GYS1, HADHA, SLC25A1,
SEPTIN9, SLC39A7, SEMA3B, GRAMD2B, PLXND1, RAB34, KDELR2, ADTRP, SKI, PAM, EFNA4, KIAA2013, RFLNB, TBC1D13, LHFPL2, FUT8, NHSL3, SUMF2, ENDOD1, MAPKAPK3, ATOX1, UNC45A, TKT, CCNO, ANGPTL2,
DAAM2, IVD, GCA, PGLS, MOCS1, B3GNT2, ECHDC1, EFEMP2, ADAMTSL4, TMEM102, TMED9, RAB5C, NCKAP5L, FGFRL1, SIX5, YIPF2, COMT, AKT2, CDK18, CCDC71, SERTAD3, SLC4A4, SEC11A, ARAF, RAB27A,
GMPR, ERMAP, STIM1, ZMPSTE24, MARVELD1, IRF5, SMIM30, ANKS6, CMC4, OBSL1, DHCR7, NACC2, NUCB1, C6orf89, NLRX1, TTYH3, DOLK, GMPR2, LATS2, VEPH1, ITPRID2, MAGT1, YIF1A, GLB1, LRFN3

Transcription factor: DMRTA1 (DMRT like family A1)
